Walker-Warburg syndrome
Saccharomyces cerevisiae S288C, Alliance of Genome Resources disease annotations

A congenital muscular dystrophy that is characterized by hypotonia, seizures, severe intellectual and developmental disability, eye abnormalities and early death and has material basis in mutations in multiple genes including POMT1, POMT2, ISPD, FKTN, FKRP, and LARGE1.

Identifier: DOID:0050560
Synonyms: alpha dystroglycanopathies; Chemke syndrome; MEB (Muscle-Eye-Brain) Syndrome; Muscle Eye Brain Disease; Muscle-Eye-Brain Diseases; Muscular Dystrophy, Limb-Girdle, Autosomal Recessive, With Mental Retardation
Parent terms: is a congenital muscular dystrophy; is a autosomal recessive disease; is a syndrome; is a Hereditary Eye Diseases; is a Cobblestone Lissencephaly
Child terms with annotated genes: congenital muscular dystrophy-dystroglycanopathy type A (7)
Evidence codes: IEA electronic annotation; IMP mutant phenotype; ISS sequence or structural similarity

Associated genes (6):
- PMT2 (dolichyl-phosphate-mannose-protein mannosyltransferase PMT2): implicated via orthology, IEA based on POMT2 (Hsa), tw (Dme)
- MNN14 (Mnn14p): implicated via orthology, IEA based on FKTN (Hsa)
- PMT6 (dolichyl-phosphate-mannose-protein mannosyltransferase PMT6): implicated via orthology, IEA based on POMT2 (Hsa), tw (Dme)
- PMT4 (dolichyl-phosphate-mannose-protein mannosyltransferase): implicated, IMP PMID:27358400; ISS based on POMT1 (Hsa) PMID:27358400 | implicated via orthology, IEA based on POMT1 (Hsa), rt (Dme)
- PMT3 (dolichyl-phosphate-mannose-protein mannosyltransferase PMT3): implicated via orthology, IEA based on POMT2 (Hsa), tw (Dme)
- MNN4 (Mnn4p): implicated via orthology, IEA based on FKTN (Hsa)

Further genes annotated to more specific terms (1):
PSA1
